Organism: Homo sapiens
Source: miEAA, miRTarBase mature

microRNAs (62):
hsa-miR-129-5p hsa-miR-1304-3p hsa-miR-1305 hsa-miR-130a-3p hsa-miR-130b-3p hsa-miR-148a-3p hsa-miR-148b-3p hsa-miR-152-3p hsa-miR-1915-3p hsa-miR-2115-5p hsa-miR-216a-5p hsa-miR-301a-3p hsa-miR-301b-3p hsa-miR-302a-3p hsa-miR-302b-3p hsa-miR-302c-3p hsa-miR-302d-3p hsa-miR-302e hsa-miR-3666 hsa-miR-372-3p hsa-miR-373-3p hsa-miR-4252 hsa-miR-4295 hsa-miR-4519 hsa-miR-454-3p
hsa-miR-4698 hsa-miR-4726-3p hsa-miR-4731-5p hsa-miR-4772-3p hsa-miR-5089-5p hsa-miR-512-3p hsa-miR-516a-3p hsa-miR-516b-3p hsa-miR-520a-3p hsa-miR-520b-3p hsa-miR-520c-3p hsa-miR-520d-3p hsa-miR-520e-3p hsa-miR-5589-5p hsa-miR-5691 hsa-miR-607 hsa-miR-619-5p hsa-miR-627-3p hsa-miR-6506-5p hsa-miR-6728-3p hsa-miR-6736-3p hsa-miR-6764-5p hsa-miR-6780a-3p hsa-miR-6787-3p hsa-miR-6805-3p
hsa-miR-6807-5p hsa-miR-6840-3p hsa-miR-6881-3p hsa-miR-6885-3p hsa-miR-6889-3p hsa-miR-6890-3p hsa-miR-7111-3p hsa-miR-7162-5p hsa-miR-7977 hsa-miR-8063 hsa-miR-877-3p hsa-miR-92b-3p

microRNA set: PLA2G12A
